Alzheimer's disease 4
Caenorhabditis elegans, Alliance of Genome Resources disease annotations

An Alzheimer's disease that has material basis in a mutation in the presenilin-2 gene (PSEN2) on chromosome 1q42.

Identifier: DOID:0110040
Synonyms: AD4; Alzheimer's disease 4, early onset; Alzheimer's disease type 4; Alzheimer disease 4; Alzheimer disease, familial, 4; Alzheimer disease, familial4
Parent terms: is a autosomal dominant disease; is a Alzheimer's disease
Evidence codes: IEA electronic annotation

Associated genes (4):
- spe-4 (Presenilin spe-4): implicated via orthology, IEA based on PSEN2 (Hsa)
- hop-1 (Presenilin hop-1): implicated via orthology, IEA based on PSEN2 (Hsa)
- sel-12 (Presenilin sel-12): implicated via orthology, IEA based on PSEN2 (Hsa)
- apl-1 (Amyloid-beta-like protein): implicated via orthology, IEA based on APP (Hsa)
